GRAMD4 (Homo sapiens): relations recorded in curated interaction databases

GRAMD4 interacts with ACIN1 (BioGRID) [PMID 34841685]; APP (BioGRID) [PMID 21832049]; ATP2A1 (BioGRID) [PMID 34079125]; C2CD6 (IntAct/BioGRID) [PMID 32296183]; CCDC146 (IntAct/BioGRID) [PMID 32296183]; CDK7 (BioGRID) [PMID 36042349]; COPG2 (BioGRID) [PMID 34841685]; CSDE1 (BioGRID) [PMID 34841685]; DDX3X (BioGRID) [PMID 34841685]; DKC1 (BioGRID) [PMID 34841685]; DNAJC10 (BioGRID) [PMID 34841685]; EIF2S3 (BioGRID) [PMID 34841685]; EMD (BioGRID) [PMID 34079125]; EXOC8 (IntAct/BioGRID) [PMID 32296183]; FAM9B (IntAct/BioGRID) [PMID 32296183]; FIP1L1 (BioGRID) [PMID 34841685]; GADD45G (IntAct/BioGRID) [PMID 32296183]; GNAO1 (BioGRID) [PMID 33961781]; H1-4 (BioGRID) [PMID 34841685]; HSD17B11 (BioGRID) [PMID 34079125]; INS (BioGRID) [PMID 32457219]; ITCH (BioGRID) [PMID 34841685]; LRRC59 (BioGRID) [PMID 34079125]; MAP3K7 (BioGRID) [PMID 34841685]; MTHFD1 (BioGRID) [PMID 34841685].
GRAMD4 interacts with MTMR9 (IntAct/BioGRID) [PMID 32296183]; MTREX (BioGRID) [PMID 34841685]; NAT10 (BioGRID) [PMID 34841685]; NOA1 (BioGRID) [PMID 34841685]; NTAQ1 (IntAct/BioGRID) [PMID 32296183]; OTULINL (BioGRID) [PMID 31056421]; PBXIP1 (BioGRID) [PMID 33961781]; PHAX (BioGRID) [PMID 34841685]; PLEKHF2 (IntAct/BioGRID) [PMID 32296183]; POLD1 (BioGRID) [PMID 34841685]; PPP2R5B (BioGRID) [PMID 34841685]; PRDX1 (BioGRID) [PMID 34841685]; PRR3 (BioGRID) [PMID 34841685]; RALBP1 (IntAct/BioGRID) [PMID 31980649]; RBL2 (BioGRID) [PMID 16600870]; RBMS2 (BioGRID) [PMID 34841685]; RBMXL1 (BioGRID) [PMID 34841685]; REEP5 (BioGRID) [PMID 34079125]; RPA1 (BioGRID) [PMID 34841685]; RPN1 (BioGRID) [PMID 34841685]; RPSA (BioGRID) [PMID 34841685]; SDHA (BioGRID) [PMID 34841685]; SEC61B (BioGRID) [PMID 32788342, 34079125]; SEC62 (BioGRID) [PMID 34079125]; SH2D4A (IntAct/BioGRID) [PMID 32296183].
GRAMD4 interacts with SLC25A11 (BioGRID) [PMID 34841685]; SMARCD1 (IntAct/BioGRID) [PMID 32296183]; SRSF7 (BioGRID) [PMID 34841685]; SSBP1 (BioGRID) [PMID 34841685]; SYNCRIP (BioGRID) [PMID 34841685]; TACC2 (BioGRID) [PMID 32296183]; TBC1D15 (IntAct/BioGRID) [PMID 28514442, 33961781]; TRIM28 (BioGRID) [PMID 34841685]; ZCCHC3 (BioGRID) [PMID 34841685].